# Dent disease 2

Organism: Rattus norvegicus
Source: Rat Genome Database disease ontology annotations
Evidence codes: ISO sequence orthology

A Dent disease that is characterized by low molecular weight proteinuria and other features of Fanconi syndrome but typically do not include proximal renal tubular acidosis and that has material basis in mutation in the OCRL gene on chromosome Xq26.

Genes annotated directly (2):
- Inpp5b (inositol polyphosphate-5-phosphatase B): ISO from ClinVar PMID:28018608
- Ocrl (OCRL, inositol polyphosphate-5-phosphatase): ISO from CTD; ISO from OMIM; ISO from ClinVar PMID:1321346

Identifier: DOID:0081454
Synonyms: DENT2; dent disease type 2
Parent terms: is a Dent disease
